Organism: Rattus norvegicus
Source: miEAA, miRWalk GO mature

microRNAs (11):
- rno-miR-30d-5p
- rno-miR-30a-5p
- rno-miR-494-3p
- rno-miR-30c-5p
- rno-miR-124-3p
- rno-miR-1-3p
- rno-miR-30e-5p
- rno-miR-30b-5p
- rno-miR-29b-3p
- rno-miR-206-3p
- rno-miR-320-3p

microRNA set: GO0050731 positive regulation of peptidyl tyrosine phosphorylation
